microRNA set: TFB1M
Species: Homo sapiens
Database: miEAA, NPInter precursor

microRNAs (3):
- hsa-mir-206
- hsa-mir-32
- hsa-mir-216b
